arginase activity
Danio rerio, Gene Ontology annotations

Catalysis of the reaction: L-arginine + H2O = L-ornithine + urea.

Identifier: GO:0004053
Parent terms: is a hydrolase activity, acting on carbon-nitrogen (but not peptide) bonds, in linear amidines
Aspect: molecular function
Evidence codes: IBA biological aspect of ancestor; IEA electronic annotation

Genes annotated directly (1):
- arg1 (arginase 1): enables, IEA; IBA
